Phenotype: detached epicardium
Species: Mus musculus
Database: Mouse Genome Informatics, Mammalian Phenotype annotations of single-gene genotypes
Description: partial or complete dissociation of the epicardium from the underlying myocardium
Identifier: MP:0031589
Synonyms: detached visceral serous pericardium of heart; detached visceral serous pericardium proper; epicardial detachment; epicardial dissociation
Parent terms: is a abnormal epicardium morphology

Genes whose perturbation gives this phenotype (5):
- Baiap2 (brain-specific angiogenesis inhibitor 1-associated protein 2): Baiap2<Gt(XG757)Byg>/Baiap2<Gt(XG757)Byg> PMID:28067313
- Epo (erythropoietin): Epo<tm1Jae>/Epo<tm1Jae> PMID:10409505
- Ncoa6 (nuclear receptor coactivator 6): Ncoa6<tm1.1Jkr>/Ncoa6<tm1.1Jkr> PMID:12446700
- Pdpn (podoplanin): Pdpn<tm1Acgg>/Pdpn<tm1Acgg> PMID:18265012
- Epor (erythropoietin receptor): Epor<tm1Jae>/Epor<tm1Jae> PMID:10409505
